Organism: Homo sapiens
Source: miEAA, NPInter precursor

microRNAs (4):
- hsa-mir-107
- hsa-mir-150
- hsa-mir-222
- hsa-mir-30c-1

microRNA set: DNAJB6
